Organism: Homo sapiens
Source: Alliance of Genome Resources disease annotations
Evidence codes: IEA electronic annotation

Associated genes (1):
- ATP2A2 (ATPase sarcoplasmic/endoplasmic reticulum Ca2+ transporting 2): marker via orthology, IEA based on Atp2a2 (Rno)

Disease: euthyroid sick syndrome
Conditions of abnormal THYROID HORMONES release in patients with apparently normal THYROID GLAND during severe systemic illness, physical TRAUMA, and psychiatric disturbances. It can be caused by the loss of endogenous hypothalamic input or by exogenous drug effects. The most common abnormality results in low T3 THYROID HORMONE with progressive decrease in THYROXINE; (T4) and TSH. Elevated T4 with normal T3 may be seen in diseases in which THYROXINE-BINDING GLOBULIN synthesis and release are increased.
Identifier: DOID:2856
Synonyms: euthyroid sick syndromes; High T4 Syndrome; High T4 Syndromes; Low T3 and Low T4 Syndrome; Low T3 High T4 Syndrome; Low T3 Low T4 Syndrome
Parent terms: is a syndrome; is a thyroid gland disease
